Oogenesis phase fetal germ cell, Fetal gonad (part 2 of 2)
Homo sapiens, CellMarker 2.0

Cell Ontology: CL:0002453
Papers: Single-Cell RNA-Seq Analysis Maps Development of Human Germline Cells and Gonadal Niche Interactions. Cell stem cell 2017 (PMID 28457750)
Tissue: Fetal gonad
Condition: normal

Marker genes, continued:
- SLC6A20 (solute carrier family 6 member 20): single-cell sequencing (PMID 28457750)
- ATG7: single-cell sequencing (PMID 28457750)
- COX8C: single-cell sequencing (PMID 28457750)
- POLR3G: single-cell sequencing (PMID 28457750)
- NEK1: single-cell sequencing (PMID 28457750)
- RAB4A: single-cell sequencing (PMID 28457750)
- ADGRG6: single-cell sequencing (PMID 28457750)
- NECAB2: single-cell sequencing (PMID 28457750)
- CCNI: single-cell sequencing (PMID 28457750)
- ANK3: single-cell sequencing (PMID 28457750)
- RBFOX1 (RNA binding fox-1 homolog 1): single-cell sequencing (PMID 28457750)
- ZFHX3: single-cell sequencing (PMID 28457750)
- CTSH: single-cell sequencing (PMID 28457750)
- GSAP: single-cell sequencing (PMID 28457750)
- UBE2Q2P16: single-cell sequencing (PMID 28457750)
- TRAF5: single-cell sequencing (PMID 28457750)
- ADSS2: reported as ADSS; single-cell sequencing (PMID 28457750)
- FBXL2: single-cell sequencing (PMID 28457750)
- RAD54L2 (RAD54 like 2): single-cell sequencing (PMID 28457750)
- ANKRD45: single-cell sequencing (PMID 28457750)
- NCK2: single-cell sequencing (PMID 28457750)
- EPB41L3: single-cell sequencing (PMID 28457750)
- RUFY1: single-cell sequencing (PMID 28457750)
- RADIL: single-cell sequencing (PMID 28457750)
- APBA1: single-cell sequencing (PMID 28457750)
- UBE2D3: single-cell sequencing (PMID 28457750)
- NUDT14: single-cell sequencing (PMID 28457750)
- STAT1: single-cell sequencing (PMID 28457750)
- FN1: single-cell sequencing (PMID 28457750)
- CALN1: single-cell sequencing (PMID 28457750)
- SLC38A8: single-cell sequencing (PMID 28457750)
- NOAZFP: single-cell sequencing (PMID 28457750)
- NTN1: single-cell sequencing (PMID 28457750)
- HABP2: single-cell sequencing (PMID 28457750)
- MVP: single-cell sequencing (PMID 28457750)
- MAX: single-cell sequencing (PMID 28457750)
- RBMS2: single-cell sequencing (PMID 28457750)
- HOMER2: single-cell sequencing (PMID 28457750)
- SMYD2: single-cell sequencing (PMID 28457750)
- ARFIP2: single-cell sequencing (PMID 28457750)
- SNX11: single-cell sequencing (PMID 28457750)
- HOXD1: single-cell sequencing (PMID 28457750)
- TP53INP1: single-cell sequencing (PMID 28457750)
- KLHL7: single-cell sequencing (PMID 28457750)
- FBXO32: single-cell sequencing (PMID 28457750)
- SLK (STE20 like kinase): single-cell sequencing (PMID 28457750)
- DNAH17: single-cell sequencing (PMID 28457750)
- NFIA-AS1: single-cell sequencing (PMID 28457750)
- CPT1C: single-cell sequencing (PMID 28457750)
- CLEC4C: single-cell sequencing (PMID 28457750)
- CFD: single-cell sequencing (PMID 28457750)
- ZNF281 (zinc finger protein 281): single-cell sequencing (PMID 28457750)
- SKP2: single-cell sequencing (PMID 28457750)
- GSDME: reported as DFNA5; single-cell sequencing (PMID 28457750)
- MPP2: single-cell sequencing (PMID 28457750)
- POLR2E: single-cell sequencing (PMID 28457750)
- IQSEC1 (IQ motif and Sec7 domain ArfGEF 1): single-cell sequencing (PMID 28457750)
- MGAT4A: single-cell sequencing (PMID 28457750)
- CUL4B: single-cell sequencing (PMID 28457750)
- NR1D2: single-cell sequencing (PMID 28457750)
- POLR2J: single-cell sequencing (PMID 28457750)
- GLO1: single-cell sequencing (PMID 28457750)
- SPTBN5 (spectrin beta, non-erythrocytic 5): single-cell sequencing (PMID 28457750)
- GAL (galanin and GMAP prepropeptide): single-cell sequencing (PMID 28457750)
- LHB: single-cell sequencing (PMID 28457750)
- CBY2: reported as SPERT; single-cell sequencing (PMID 28457750)
- UBE2Q2: single-cell sequencing (PMID 28457750)
- GPX3: single-cell sequencing (PMID 28457750)
- SNX30: single-cell sequencing (PMID 28457750)
- RBM46: single-cell sequencing (PMID 28457750)
- TBL1XR1: single-cell sequencing (PMID 28457750)
- MAP1B: single-cell sequencing (PMID 28457750)
- RDH10: single-cell sequencing (PMID 28457750)
- FAM227B: single-cell sequencing (PMID 28457750)
- ARL6IP4: single-cell sequencing (PMID 28457750)
- C20orf96 (chromosome 20 open reading frame 96): single-cell sequencing (PMID 28457750)
- L3MBTL3: single-cell sequencing (PMID 28457750)
- MOK: single-cell sequencing (PMID 28457750)
- SHTN1: single-cell sequencing (PMID 28457750)
- DIAPH3: single-cell sequencing (PMID 28457750)
- NCBP3: reported as C17orf85; single-cell sequencing (PMID 28457750)
- BCAS1 (brain enriched myelin associated protein 1): single-cell sequencing (PMID 28457750)
- DHX58: single-cell sequencing (PMID 28457750)
- C1orf220: single-cell sequencing (PMID 28457750)
- SLC39A4 (solute carrier family 39 member 4): single-cell sequencing (PMID 28457750)
- STRC: single-cell sequencing (PMID 28457750)
- CAPZA2: single-cell sequencing (PMID 28457750)
- NRXN1: single-cell sequencing (PMID 28457750)
- EPN1: single-cell sequencing (PMID 28457750)
- PSMG4: single-cell sequencing (PMID 28457750)
- BAIAP2L1: single-cell sequencing (PMID 28457750)
- UBE2E2 (ubiquitin conjugating enzyme E2 E2): single-cell sequencing (PMID 28457750)
- CPNE4 (copine 4): single-cell sequencing (PMID 28457750)
- MCTP2: single-cell sequencing (PMID 28457750)
- NOBOX: single-cell sequencing (PMID 28457750)
- SGK1: single-cell sequencing (PMID 28457750)
- AKT3: single-cell sequencing (PMID 28457750)
- BIN3: single-cell sequencing (PMID 28457750)
- DEGS2: single-cell sequencing (PMID 28457750)
- SEMA3E: single-cell sequencing (PMID 28457750)
- CRPPA: reported as ISPD; single-cell sequencing (PMID 28457750)
- NLRP5 (NLR family pyrin domain containing 5): single-cell sequencing (PMID 28457750)
- ERO1B: reported as ERO1LB; single-cell sequencing (PMID 28457750)
- GNG12 (G protein subunit gamma 12): single-cell sequencing (PMID 28457750)
- WDSUB1: single-cell sequencing (PMID 28457750)
- PER3 (period circadian regulator 3): single-cell sequencing (PMID 28457750)
- C6orf52: single-cell sequencing (PMID 28457750)
- LINC02208: reported as HRAT56; single-cell sequencing (PMID 28457750)
- LTBP3: single-cell sequencing (PMID 28457750)
- OSTF1: single-cell sequencing (PMID 28457750)
- KCNK9: single-cell sequencing (PMID 28457750)
- GOLGA2P5: single-cell sequencing (PMID 28457750)
- MBIP: single-cell sequencing (PMID 28457750)
- RRAS2: single-cell sequencing (PMID 28457750)
- SHLD2: reported as FAM35A; single-cell sequencing (PMID 28457750)
- NFKB2 (nuclear factor kappa B subunit 2): single-cell sequencing (PMID 28457750)
- LOXHD1: single-cell sequencing (PMID 28457750)
- ENAH: single-cell sequencing (PMID 28457750)
- LINC01554: single-cell sequencing (PMID 28457750)
- ZP2: single-cell sequencing (PMID 28457750)
- RARRES2: single-cell sequencing (PMID 28457750)
- TLE2 (TLE family member 2, transcriptional corepressor): single-cell sequencing (PMID 28457750)
- RNU6-2: single-cell sequencing (PMID 28457750)
- MINDY3: reported as FAM188A; single-cell sequencing (PMID 28457750)
- COBLL1: single-cell sequencing (PMID 28457750)
- CADPS2: single-cell sequencing (PMID 28457750)
- ESYT3: single-cell sequencing (PMID 28457750)
- TBC1D17: single-cell sequencing (PMID 28457750)
- THBS4-AS1: reported as CTD-2201I18.1; single-cell sequencing (PMID 28457750)
- RYR3 (ryanodine receptor 3): single-cell sequencing (PMID 28457750)
- THBS4: single-cell sequencing (PMID 28457750)
- RASL10A: single-cell sequencing (PMID 28457750)
- AKR1B1: single-cell sequencing (PMID 28457750)
- DENND11: reported as KIAA1147; single-cell sequencing (PMID 28457750)
- FSD2: single-cell sequencing (PMID 28457750)
- CD82: single-cell sequencing (PMID 28457750)
- ADAMTS17: single-cell sequencing (PMID 28457750)
- MIA2: reported as CTAGE5; single-cell sequencing (PMID 28457750)
- MED16: single-cell sequencing (PMID 28457750)
- BPGM: single-cell sequencing (PMID 28457750)
- KIAA0930 (KIAA0930): single-cell sequencing (PMID 28457750)
- RRAGB (Ras related GTP binding B): single-cell sequencing (PMID 28457750)
- ACTL8: single-cell sequencing (PMID 28457750)
- BAZ1A: single-cell sequencing (PMID 28457750)
- STAU1: single-cell sequencing (PMID 28457750)
- EIF4ENIF1: single-cell sequencing (PMID 28457750)
- ABHD2: single-cell sequencing (PMID 28457750)
- FGF9: single-cell sequencing (PMID 28457750)
- MPP7: single-cell sequencing (PMID 28457750)
- ITGA9: single-cell sequencing (PMID 28457750)
- GAD1: single-cell sequencing (PMID 28457750)
- GSE1 (Gse1 coiled-coil protein): single-cell sequencing (PMID 28457750)
- CALB2: single-cell sequencing (PMID 28457750)
- CAND2: single-cell sequencing (PMID 28457750)
- COMMD2 (COMM domain containing 2): single-cell sequencing (PMID 28457750)
- UGGT2: single-cell sequencing (PMID 28457750)
- BEND7: single-cell sequencing (PMID 28457750)
- ITGA4: single-cell sequencing (PMID 28457750)
- TBCD: single-cell sequencing (PMID 28457750)
- PDZD2: single-cell sequencing (PMID 28457750)
- GNPNAT1 (glucosamine-phosphate N-acetyltransferase 1): single-cell sequencing (PMID 28457750)
- FKBP2: single-cell sequencing (PMID 28457750)
- RGS2: single-cell sequencing (PMID 28457750)
- G3BP2: single-cell sequencing (PMID 28457750)
- MYO5B (myosin VB): single-cell sequencing (PMID 28457750)
- ZP3: single-cell sequencing (PMID 28457750)
- TMEM243: single-cell sequencing (PMID 28457750)
- DNAJC10: single-cell sequencing (PMID 28457750)
- STX8: single-cell sequencing (PMID 28457750)
- TMEM230: single-cell sequencing (PMID 28457750)
- RALB: single-cell sequencing (PMID 28457750)
- NDRG4: single-cell sequencing (PMID 28457750)
- CACNA2D1: single-cell sequencing (PMID 28457750)
- PCMT1: single-cell sequencing (PMID 28457750)
- CUX2: single-cell sequencing (PMID 28457750)
- ZHX3: single-cell sequencing (PMID 28457750)
- SLC29A4: single-cell sequencing (PMID 28457750)
- RASGRP1: single-cell sequencing (PMID 28457750)
- MYCBP2: single-cell sequencing (PMID 28457750)
- ADAD1: single-cell sequencing (PMID 28457750)
- OSBPL10: single-cell sequencing (PMID 28457750)
- ZNF155: single-cell sequencing (PMID 28457750)
- TDRD1: single-cell sequencing (PMID 28457750)
- TMEM232: single-cell sequencing (PMID 28457750)
- GOLIM4: single-cell sequencing (PMID 28457750)
- BTG4: single-cell sequencing (PMID 28457750)
- TPM3P9: single-cell sequencing (PMID 28457750)
- PECAM1: single-cell sequencing (PMID 28457750)
- FBXW12: single-cell sequencing (PMID 28457750)
- TSTD1: single-cell sequencing (PMID 28457750)
- MICAL2: single-cell sequencing (PMID 28457750)
- THSD7A: single-cell sequencing (PMID 28457750)
- NRG4 (neuregulin 4): single-cell sequencing (PMID 28457750)
- HIPK4: single-cell sequencing (PMID 28457750)
- GNG4: single-cell sequencing (PMID 28457750)
- ZBTB33: single-cell sequencing (PMID 28457750)
- WLS: single-cell sequencing (PMID 28457750)
- COCH (cochlin): single-cell sequencing (PMID 28457750)
- NIPSNAP3A: single-cell sequencing (PMID 28457750)
- EPHX1 (epoxide hydrolase 1): single-cell sequencing (PMID 28457750)
- NFKBIA: single-cell sequencing (PMID 28457750)
- UNKL: single-cell sequencing (PMID 28457750)
- B3GALNT1 (beta-1,3-N-acetylgalactosaminyltransferase 1 (Globoside blood group)): single-cell sequencing (PMID 28457750)
- IRF6: single-cell sequencing (PMID 28457750)
- TMEM178A: single-cell sequencing (PMID 28457750)
- JARID2: single-cell sequencing (PMID 28457750)
- BRDT: single-cell sequencing (PMID 28457750)
- CMPK1: single-cell sequencing (PMID 28457750)
- FBLN2: single-cell sequencing (PMID 28457750)
- MMGT1: single-cell sequencing (PMID 28457750)
- NLRP14: single-cell sequencing (PMID 28457750)
- F2 (coagulation factor II, thrombin): single-cell sequencing (PMID 28457750)
- CCDC6: single-cell sequencing (PMID 28457750)
- SLCO3A1: single-cell sequencing (PMID 28457750)
- WIPF2: single-cell sequencing (PMID 28457750)
- SSTR5-AS1: single-cell sequencing (PMID 28457750)
- LYPD1: single-cell sequencing (PMID 28457750)
- HOOK1: single-cell sequencing (PMID 28457750)
- RTF2: reported as RTFDC1; single-cell sequencing (PMID 28457750)
- CBFA2T3: single-cell sequencing (PMID 28457750)
- PRKAR2A: single-cell sequencing (PMID 28457750)
- ZBTB18 (zinc finger and BTB domain containing 18): single-cell sequencing (PMID 28457750)
- H1-0: reported as H1F0; single-cell sequencing (PMID 28457750)
- CCNH: single-cell sequencing (PMID 28457750)
- DNAH10: single-cell sequencing (PMID 28457750)
- ODF2L: single-cell sequencing (PMID 28457750)
- STK17B: single-cell sequencing (PMID 28457750)
- IGF2BP3: single-cell sequencing (PMID 28457750)
- CLIP4: single-cell sequencing (PMID 28457750)
- KRABD1: single-cell sequencing (PMID 28457750)
- CSF1R: single-cell sequencing (PMID 28457750)
- TTC32: single-cell sequencing (PMID 28457750)
- DCDC2: single-cell sequencing (PMID 28457750)
- SH2D4A (SH2 domain containing 4A): single-cell sequencing (PMID 28457750)
- SARDH: single-cell sequencing (PMID 28457750)
- FER1L4: single-cell sequencing (PMID 28457750)
- INSIG1 (insulin induced gene 1): single-cell sequencing (PMID 28457750)
- MAP3K20-AS1: reported as MLK7-AS1; single-cell sequencing (PMID 28457750)
- ABCC4: single-cell sequencing (PMID 28457750)
- CCDC50: single-cell sequencing (PMID 28457750)
- ETFRF1: reported as LYRM5; single-cell sequencing (PMID 28457750)
- PHYKPL: single-cell sequencing (PMID 28457750)
- ARHGEF33: single-cell sequencing (PMID 28457750)
- ESRP1: single-cell sequencing (PMID 28457750)
- DDX59: single-cell sequencing (PMID 28457750)
- MTUS1: single-cell sequencing (PMID 28457750)
- TUBA4B: single-cell sequencing (PMID 28457750)
- MAGI2-AS3: single-cell sequencing (PMID 28457750)
- NLRP11: single-cell sequencing (PMID 28457750)
- CDC42: single-cell sequencing (PMID 28457750)
- SBF1: single-cell sequencing (PMID 28457750)
- TRMT44: single-cell sequencing (PMID 28457750)
- BMP2K: single-cell sequencing (PMID 28457750)
- TMEM64: single-cell sequencing (PMID 28457750)
- PRICKLE1: single-cell sequencing (PMID 28457750)
- LDHAL6A: single-cell sequencing (PMID 28457750)
- SMARCA2: single-cell sequencing (PMID 28457750)
- WASH3P: single-cell sequencing (PMID 28457750)
- USP3-AS1: single-cell sequencing (PMID 28457750)
- BLOC1S6: single-cell sequencing (PMID 28457750)
- CRBN: single-cell sequencing (PMID 28457750)
- HDC: single-cell sequencing (PMID 28457750)
- ACO1: single-cell sequencing (PMID 28457750)
- ATP2C2: single-cell sequencing (PMID 28457750)
- JAZF1: single-cell sequencing (PMID 28457750)
- GABARAPL2: single-cell sequencing (PMID 28457750)
- C19orf38: single-cell sequencing (PMID 28457750)
- MDGA2: single-cell sequencing (PMID 28457750)
- PITRM1: single-cell sequencing (PMID 28457750)
- PTPRK: single-cell sequencing (PMID 28457750)
- YWHAH: single-cell sequencing (PMID 28457750)
- CNRIP1: single-cell sequencing (PMID 28457750)
- RBMX2: single-cell sequencing (PMID 28457750)
- PPP1R3C: single-cell sequencing (PMID 28457750)
- GCNT3: single-cell sequencing (PMID 28457750)
- DNAH7: single-cell sequencing (PMID 28457750)
- NLRP7: single-cell sequencing (PMID 28457750)
- PADI6: single-cell sequencing (PMID 28457750)
- CADM1 (cell adhesion molecule 1): single-cell sequencing (PMID 28457750)
- TGFBR3: single-cell sequencing (PMID 28457750)
- COX7A2L: single-cell sequencing (PMID 28457750)
- HOXC9 (homeobox C9): single-cell sequencing (PMID 28457750)
- POLE4: single-cell sequencing (PMID 28457750)
- SHD: single-cell sequencing (PMID 28457750)
- KCNH8: single-cell sequencing (PMID 28457750)
- MAL2: single-cell sequencing (PMID 28457750)
- FAM167A-AS1: single-cell sequencing (PMID 28457750)
- ACE2: single-cell sequencing (PMID 28457750)
- C5: single-cell sequencing (PMID 28457750)
- EEF2K: single-cell sequencing (PMID 28457750)
- PCGF5: single-cell sequencing (PMID 28457750)
- MIER1: single-cell sequencing (PMID 28457750)
- PCGF3: single-cell sequencing (PMID 28457750)
- MICALL2: single-cell sequencing (PMID 28457750)
- VGLL4 (vestigial like family member 4): single-cell sequencing (PMID 28457750)
- ABLIM1: single-cell sequencing (PMID 28457750)
- AVEN: single-cell sequencing (PMID 28457750)
- JAG1: single-cell sequencing (PMID 28457750)
- ANKRD46: single-cell sequencing (PMID 28457750)
- SPTAN1: single-cell sequencing (PMID 28457750)
- TLE6: single-cell sequencing (PMID 28457750)
- LMO3: single-cell sequencing (PMID 28457750)
- CFL2 (cofilin 2): single-cell sequencing (PMID 28457750)
- VPS4B: single-cell sequencing (PMID 28457750)
- DENND5B: single-cell sequencing (PMID 28457750)
- EMILIN2 (elastin microfibril interfacer 2): single-cell sequencing (PMID 28457750)
- TGM7: single-cell sequencing (PMID 28457750)
- IAH1 (isoamyl acetate hydrolyzing esterase 1 (putative)): single-cell sequencing (PMID 28457750)
- AGGF1: single-cell sequencing (PMID 28457750)
- KLF5: single-cell sequencing (PMID 28457750)
- PRR23E (PRR23 family member E): single-cell sequencing (PMID 28457750)
- TOB1: single-cell sequencing (PMID 28457750)
- CLEC16A: single-cell sequencing (PMID 28457750)
- NSG1: single-cell sequencing (PMID 28457750)
- SATB1: single-cell sequencing (PMID 28457750)
- TGFA: single-cell sequencing (PMID 28457750)
- TPO: single-cell sequencing (PMID 28457750)
- USP2: single-cell sequencing (PMID 28457750)
- PKD1L3: single-cell sequencing (PMID 28457750)
- ZFAND2A: single-cell sequencing (PMID 28457750)
- SERPINF1 (serpin family F member 1): single-cell sequencing (PMID 28457750)
- LINC02888: reported as KCCAT333; single-cell sequencing (PMID 28457750)
- TESC: single-cell sequencing (PMID 28457750)
- CCDC85C: single-cell sequencing (PMID 28457750)
- MTERF2 (mitochondrial transcription termination factor 2): single-cell sequencing (PMID 28457750)
- BCO1: single-cell sequencing (PMID 28457750)
- PDHA1: single-cell sequencing (PMID 28457750)
- BAALC: single-cell sequencing (PMID 28457750)
- GPLD1: single-cell sequencing (PMID 28457750)
- ADA: single-cell sequencing (PMID 28457750)
- FDXR: single-cell sequencing (PMID 28457750)
- MFN1: single-cell sequencing (PMID 28457750)
- KDM4B: single-cell sequencing (PMID 28457750)
- PTPMT1: single-cell sequencing (PMID 28457750)
- CDH17 (cadherin 17): single-cell sequencing (PMID 28457750)
- CHORDC1: single-cell sequencing (PMID 28457750)
- LCMT1: single-cell sequencing (PMID 28457750)
- BOK: single-cell sequencing (PMID 28457750)
- MUC20: single-cell sequencing (PMID 28457750)
- DNAJC3-DT: reported as DNAJC3-AS1; single-cell sequencing (PMID 28457750)
- NAALAD2: single-cell sequencing (PMID 28457750)
- ARMC1: single-cell sequencing (PMID 28457750)
- LRRC40: single-cell sequencing (PMID 28457750)
- MCRIP1: reported as FAM195B; single-cell sequencing (PMID 28457750)
- CRYBG1: reported as AIM1; single-cell sequencing (PMID 28457750)
- STK31: single-cell sequencing (PMID 28457750)
- ANKS4B (ankyrin repeat and sterile alpha motif domain containing 4B): single-cell sequencing (PMID 28457750)
- FTCD: single-cell sequencing (PMID 28457750)
- MLLT3: single-cell sequencing (PMID 28457750)
- ZFR2: single-cell sequencing (PMID 28457750)
- BBOX1-AS1: single-cell sequencing (PMID 28457750)
- ABCB4: single-cell sequencing (PMID 28457750)
- HEY2 (hes related family bHLH transcription factor with YRPW motif 2): single-cell sequencing (PMID 28457750)
- TDRD9: single-cell sequencing (PMID 28457750)
- SHARPIN: single-cell sequencing (PMID 28457750)
- SPART: reported as SPG20; single-cell sequencing (PMID 28457750)
- SQSTM1: single-cell sequencing (PMID 28457750)
- ARHGAP18: single-cell sequencing (PMID 28457750)
- PFN2: single-cell sequencing (PMID 28457750)
- SLC7A9: single-cell sequencing (PMID 28457750)
- LONP1: single-cell sequencing (PMID 28457750)
- ENTPD4: single-cell sequencing (PMID 28457750)
- FAM184B: single-cell sequencing (PMID 28457750)
- PDGFRL: single-cell sequencing (PMID 28457750)
- DUSP23: single-cell sequencing (PMID 28457750)
- CRISPLD1: single-cell sequencing (PMID 28457750)
- FAM227A: single-cell sequencing (PMID 28457750)
- SLC10A4: single-cell sequencing (PMID 28457750)
- ID2: single-cell sequencing (PMID 28457750)
- MKKS: single-cell sequencing (PMID 28457750)
- CHRNA3: single-cell sequencing (PMID 28457750)
- SCARB1: single-cell sequencing (PMID 28457750)
- SLC25A26: single-cell sequencing (PMID 28457750)
- ZNF57: single-cell sequencing (PMID 28457750)
- GRIK2: single-cell sequencing (PMID 28457750)
- LAMA2: single-cell sequencing (PMID 28457750)
- FBLN7: single-cell sequencing (PMID 28457750)
- C1S: single-cell sequencing (PMID 28457750)
- PNLDC1: single-cell sequencing (PMID 28457750)
- GALNT13: single-cell sequencing (PMID 28457750)
- TATDN2: single-cell sequencing (PMID 28457750)
- ADCY9: single-cell sequencing (PMID 28457750)
- BRI3: single-cell sequencing (PMID 28457750)
- MAP7 (microtubule associated protein 7): single-cell sequencing (PMID 28457750)
- CSNK2B: single-cell sequencing (PMID 28457750)
- FUCA2: single-cell sequencing (PMID 28457750)
- MARF1: reported as KIAA0430; single-cell sequencing (PMID 28457750)
- RAB27A: single-cell sequencing (PMID 28457750)
- TENT5C: reported as FAM46C; single-cell sequencing (PMID 28457750)
- CELSR1: single-cell sequencing (PMID 28457750)
- LSM10: single-cell sequencing (PMID 28457750)
- PKP4: single-cell sequencing (PMID 28457750)
- TUBB8: single-cell sequencing (PMID 28457750)
- ATP9A: single-cell sequencing (PMID 28457750)
- CATSPERD: single-cell sequencing (PMID 28457750)
- TRIM50: single-cell sequencing (PMID 28457750)
- FOXR1: single-cell sequencing (PMID 28457750)
- LAD1: single-cell sequencing (PMID 28457750)
- CDH1: single-cell sequencing (PMID 28457750)
- PLEKHM2: single-cell sequencing (PMID 28457750)
- MESP1: single-cell sequencing (PMID 28457750)
- ARMC8: single-cell sequencing (PMID 28457750)
- AFG2A: single-cell sequencing (PMID 28457750)
- SMKR1: single-cell sequencing (PMID 28457750)
- NGB: single-cell sequencing (PMID 28457750)
- TESMIN: reported as MTL5; single-cell sequencing (PMID 28457750)
- SGMS2: single-cell sequencing (PMID 28457750)
- SLC60A1 (solute carrier family 60 member 1): reported as MFSD4; single-cell sequencing (PMID 28457750)
- RNF168: single-cell sequencing (PMID 28457750)
- SUDS3: single-cell sequencing (PMID 28457750)
- OFD1: single-cell sequencing (PMID 28457750)
- CATSPERQ: single-cell sequencing (PMID 28457750)
- PDE8B: single-cell sequencing (PMID 28457750)
- SLC37A1: single-cell sequencing (PMID 28457750)
- SCARNA9: single-cell sequencing (PMID 28457750)
- AGTRAP: single-cell sequencing (PMID 28457750)
- MINAR1: reported as KIAA1024; single-cell sequencing (PMID 28457750)
- ZIM2: single-cell sequencing (PMID 28457750)
- CCNI2: single-cell sequencing (PMID 28457750)
- CTSW: single-cell sequencing (PMID 28457750)
- PSEN2: single-cell sequencing (PMID 28457750)
- JPH2: single-cell sequencing (PMID 28457750)
- ELOF1: single-cell sequencing (PMID 28457750)
- USP30: single-cell sequencing (PMID 28457750)
- KALRN: single-cell sequencing (PMID 28457750)
- ACYP2: single-cell sequencing (PMID 28457750)
- CD59: single-cell sequencing (PMID 28457750)
- GLB1L2: single-cell sequencing (PMID 28457750)
- STPG4: reported as C2orf61; single-cell sequencing (PMID 28457750)
- TAFA1: reported as FAM19A1; single-cell sequencing (PMID 28457750)
- CFAP58 (cilia and flagella associated protein 58): single-cell sequencing (PMID 28457750)
- FHOD3: single-cell sequencing (PMID 28457750)
- TBPL2: single-cell sequencing (PMID 28457750)
- PLEK2: single-cell sequencing (PMID 28457750)
- UPK3B: single-cell sequencing (PMID 28457750)
- ARHGAP45: reported as HMHA1; single-cell sequencing (PMID 28457750)
- AGO2: single-cell sequencing (PMID 28457750)
- SAMD4A: single-cell sequencing (PMID 28457750)
- CSRP2: single-cell sequencing (PMID 28457750)
- EPSTI1 (epithelial stromal interaction 1): single-cell sequencing (PMID 28457750)
- GALNT18: single-cell sequencing (PMID 28457750)
- TUBA4A (tubulin alpha 4a): single-cell sequencing (PMID 28457750)
- PCDH15: single-cell sequencing (PMID 28457750)
- P2RX7: single-cell sequencing (PMID 28457750)
- MRO (maestro): single-cell sequencing (PMID 28457750)
- GNAS: single-cell sequencing (PMID 28457750)
- NR2E1: single-cell sequencing (PMID 28457750)
- RBM33: single-cell sequencing (PMID 28457750)
- POR: single-cell sequencing (PMID 28457750)
